# PMC9646482-mmc13.xlsx-ST13B AA-specific-regions-Unnamed 13 TEAD1

Organism: Homo sapiens
Source: Enrichr library Rummagene transcription factors
Set type: gene sets mined from supplementary tables of open-access papers
Resource: https://rummagene.com/

Genes (263):
DCLK1, LRTM1, CARD9, VCAM1, HNRNPAB, UBE2N, ADH4, LDHB, CEACAM7, LRP10, CCL27, CRAT, IVD, PRDX3, SCO2, ABHD10, SCGN, TIE1, ERN1, FKBP7, CHRD, ARFIP1, DLK2, RPEL1, LOXL3,
ASRGL1, INSR, ANGPT1, PGAM2, PTGDS, GOLM2, IL18RAP, SUGT1, SHMT2, CEACAM5, S100A9, TNFAIP3, CGB8, HTATIP2, CGB7, CBLN1, ARHGEF25, LRRTM2, OLFML3, ARHGDIB, CAPZA1, DNAJC30, GNGT2, CST6, SULT1A3,
PSG8, GSN, FIS1, FAP, OPCML, PCNP, BAG1, CKMT1B, APOB, PLEKHA7, CGB3, PKM, PSG1, CD244, ARSB, RFK, AZGP1, PSG7, DDC, GP5, LANCL2, CEACAM21, ZG16, B3GNT8, MFAP2,
AIP, PYHIN1, FYN, DNASE2B, BTC, TIMD4, CRIM1, COL3A1, LCN2, SDF2, TWSG1, TSG101, SUMO2, ALKBH3, NOTUM, PLA2G12B, SAT2, MARCKSL1, CAPN3, RAD23B, PSMD9, MAPK9, EIF4H, ENPP2, CGB2,
MNDA, SULT1A4, GSTK1, OSMR, STAMBP, VPS4A, TF, CDKN2D, SNCA, EIF1AD, LY86, BPIFA2, HTRA2, OMD, PRSS3P2, JTB, PPBP, MOG, GALNT13, ACADVL, IRAK4, CD93, NUDC, PSG6, PRSS1,
GNS, IST1, IGFBP1, SYK, TGM2, OSTM1, TAC1, DNAJB12, PDGFA, GCDH, NT5C2, PSG3, NAE1, SNTB1, YWHAG, HS6ST3, CCL13, DCTPP1, PSG4, SERPIND1, PMVK, TEC, TGFB3, ISOC1, CKMT1A,
DCXR, EIF5AL1, NT5M, MAPKAPK3, XRCC4, PAFAH2, PSG9, CCL8, PLD3, RAB1A, INHBC, ST13P4, CGB1, NPPA, SIAE, GGA1, GNMT, SRI, RPE, MAPRE2, TNFRSF10A, PYY3, LPO, CCL11, PDGFD,
DUSP3, ADH1C, LZIC, MOB1B, EIF5A, B3GLCT, GPC6, PCBD1, RPN1, CEACAM6, SULT1A2, HSPB6, ATOX1, VEGFA, FGFR1, EDIL3, DUT, TNFRSF10C, HEXIM1, USP8, ADH1A, UBE2I, IL17RB, ADH1B, PRSS2,
PXYLP1, TBC1D5, CELA2A, PDIA6, IGFBP6, TPST1, SULT1A1, VASP, HPCAL1, CD86, BDNF, EHMT2, LEAP2, TACO1, DECR2, RBP4, CAB39, RANBP3, HRAS, PIGR, CELA2B, PYY, TMEM106B, MXRA8, WFIKKN1,
PRSS3, TNFRSF10B, NUDCD3, CLU, UBE2NL, CLN5, CNN1, TNFRSF10D, AARS1, ALDH1A1, PDGFRA, PMEL, EIF2B1, CCT8, PEAR1, SERPINC1, GATM, NEU1, CNP, ACAT2, MDK, NDRG3, ST13P5, ST13, CEACAM1,
BMP10, TSSC4, VPS26A, PRPSAP2, CNPY3, APOE, S100A2, STC1, ZYX, CGB5, PAFAH1B3, YWHAH, LHB

Study: PMC9646482
